Organism: Xenopus tropicalis
Source: Gene Ontology annotations
Aspect: biological process
Evidence codes: ISS sequence or structural similarity

Genes annotated directly (1):
- cdk12: acts upstream of or within, ISS

GO term: regulation of MAP kinase activity
Any process that modulates the frequency, rate or extent of MAP kinase activity.
Identifier: GO:0043405
Synonyms: Regulation of MAPK activity; regulation of mitogen activated protein kinase activity; regulation of mitogen-activated protein kinase activity
Parent terms: is a regulation of protein serine/threonine kinase activity
